Organism: Homo sapiens
Source: Harmonizome dataset NURSA Protein-Protein Interactions
Set type: interacting protein
Association: protein-protein associations by co-occurrence of proteins in complexes recovered using IP-MS
Measurement: protein complex by immuno-precipitation followed by mass spectrometry

Genes (6):
KMT2A ASH2L RBBP5 DCP1A EDC4 LAMA2

Gene list: MEN1
multiple endocrine neoplasia I. This gene encodes menin, a putative tumor suppressor associated with a syndrome known as multiple endocrine neoplasia type 1. In vitro studies have shown menin is localized to the nucleus, possesses two functional nuclear localization signals, and inhibits transcriptional activation by JunD, however, the function of this protein is not known. Two messages have been detected on northern blots but the larger message has not been characterized. Alternative splicing results in multiple transcript variants. [provided by RefSeq, Oct 2008] (NCBI Entrez Gene Database, 4221)
Link: http://www.ncbi.nlm.nih.gov/gene/4221
